# negative regulation of photoreceptor cell differentiation

Organism: Sus scrofa
Source: Gene Ontology annotations
Aspect: biological process
Evidence codes: IEA electronic annotation; ISS sequence or structural similarity

Any process that stops, prevents, or reduces the frequency, rate or extent of photoreceptor cell differentiation. An example of this process is found in Drosophila melanogaster.

Genes annotated directly (3):
- SOX9 (SRY-box transcription factor 9): involved in, ISS
- DLX1 (distal-less homeobox 1): involved in, IEA
- DLX2 (distal-less homeobox 2): involved in, IEA

Identifier: GO:0046533
Synonyms: down regulation of photoreceptor cell differentiation; down regulation of photoreceptor differentiation; down-regulation of photoreceptor cell differentiation; down-regulation of photoreceptor differentiation; downregulation of photoreceptor cell differentiation; downregulation of photoreceptor differentiation
Parent terms: is a negative regulation of neuron differentiation; is a regulation of photoreceptor cell differentiation; is a negative regulation of multicellular organismal process
Regulates: negatively regulates photoreceptor cell differentiation
